RNA polymerase III general transcription initiation factor binding
Homo sapiens, Gene Ontology annotations

Binding to an RNA polymerase III transcription factor, a protein required to initiate or regulate transcription by RNA polymerase III.

Identifier: GO:0001025
Parent terms: is a general transcription initiation factor binding
Child terms with annotated genes: TFIIIC-class transcription factor complex binding (1)
Aspect: molecular function
Evidence codes: IPI physical interaction

Genes annotated directly (1):
- ZBTB43 (zinc finger and BTB domain containing 43): enables, IPI with BDP1 PMID:16542149

Further genes annotated to more specific terms (1):
MTOR
